Organism: Homo sapiens
Source: DisGeNET, curated associations
Class: Sign or Symptom

Associated genes (4):
- RNASEH2B (ribonuclease H2 subunit B): score 0.40; GENOMICS_ENGLAND; 1 papers
- ABCD1 (ATP binding cassette subfamily D member 1): score 0.31; GENOMICS_ENGLAND; 2 papers
- TECPR2 (tectonin beta-propeller repeat containing 2): score 0.31; CTD; 1 papers
- PCYT2 (phosphate cytidylyltransferase 2, ethanolamine): score 0.30; GENOMICS_ENGLAND; 2 papers

Disease: Paraparesis, Spastic
UMLS: C0037771
